Organism: Homo sapiens
Source: DSigDB
Evidence: Therapeutic Target Database

Inhibitor (4):
HDAC1, HDAC2, HDAC4, HDAC6

Compound: CHEMBL109796
